# GOBP_MUSCLE_TISSUE_DEVELOPMENT

Organism: Homo sapiens
Source: MSigDB 2026.2.Hs, GO biological process

muscle tissue development

Members (299):
ABL1, ACTA1, ACTC1, ACTN2, ACTN3, ACVR1, ADAMTS9, ADPRHL1, AKAP13, AKAP6, AKIRIN1, ALPK2, ALPK3, ANKRD1, ARRB2, ASB2, BMAL1, BMP10, BMP2, BMP4, BMP5, BMP7, BMPR1A, CACNA1G, CACYBP,
CALR, CARMN, CASQ1, CAV1, CAV2, CAV3, CBY1, CCNB1, CCNT2, CDK1, CFLAR, CHRNA1, CHRND, CNTNAP1, COL3A1, COL6A1, CSRP1, CSRP2, CSRP3, CTDP1, CTNNB1, CXADR, CYP26B1, DDX17, DDX5,
DIPK2A, DKK1, DLL1, DLL4, DMD, DSG2, DSP, EDN1, EDNRA, EEF2, EFEMP2, EFNB2, EGR2, ENG, EPHB1, ERBB4, FBXO22, FER1L6, FES, FGF2, FGF3, FGF8, FGFR2, FHL2, FHOD3,
FKBP1A, FOXH1, FOXL2, FOXP1, FOXP2, FRS2, FZD7, G6PD, GATA4, GATA5, GATA6, GJA1, GJA5, GJB6, GLI1, GPC1, GREM1, GSK3A, GSK3B, HAND1, HCN4, HDAC9, HEY1, HEY2, HOPX,
ID2, IGF1, IGF2, IGFBP5, IGSF8, IRX3, ISL1, ITGA8, JPH2, KAT2A, KAT8, KCNK2, KDM6B, KLHL40, KLHL41, KRAS, LEMD2, LMOD3, LRP2, LRRC10, MAML1, MBD1, MBD2, MBD3, MCUB,
MED1, MEF2C, MEGF10, MEIS1, MESP1, MIR1-1, MIR143, MIR145, MIR195, MIR199A1, MIR199B, MIR19A, MIR19B1, MIR200B, MIR204, MIR208A, MIR222, MIR23A, MIR24-1, MIR25, MIR499A, MIR509-1, MIR548C, MIR590, MIR873,
MRTFB, MSC, MSTN, MSX1, MSX2, MTPN, MYBPC3, MYF5, MYF6, MYH11, MYH14, MYH15, MYH6, MYH7, MYL11, MYL2, MYL3, MYL6, MYL6B, MYL7, MYLK, MYLK2, MYLK3, MYOCD, MYOD1,
MYOG, MYOM1, MYOM2, MYORG, MYOZ1, MYOZ2, MYOZ3, NACA, NDRG4, NDUFV2, NEB, NEBL, NEURL1, NF1, NKX2-5, NKX2-6, NOG, NOTCH1, NOTCH2, NPHS1, NPPA, NPPB, NPR2, NR1D2, NRAP,
NRG1, OBSL1, OSR1, PAK1, PAX7, PDGFRA, PDGFRB, PDLIM5, PGM5, PIM1, PKD2, PKP2, PLEC, POGLUT1, POPDC1, POU4F1, PPARA, PPP3CA, PPP3CB, PRICKLE1, PRMT1, PROX1, PTCH1, RBM24, RBP4,
RBPJ, RCAN1, RGS2, RGS4, RPL3L, RTL1, RUNX1, RYR1, RYR2, S100B, S1PR1, SCN5A, SELENON, SEMA3C, SGCD, SGCG, SGCZ, SHH, SHOX2, SIK1, SIRT2, SIRT6, SIX1, SIX4, SKI,
SKIL, SLC8A1, SMAD1, SMAD4, SMAD5, SMAD7, SMO, SORBS2, SOX15, SOX6, SRPK3, STRA6, SVIL, TBX1, TBX18, TBX2, TBX20, TBX3, TBX5, TCAP, TCF21, TFAP2B, TGFB1, TGFB2, TGFBR1,
TGFBR3, TNN, TNNC1, TNNI3, TNNT2, TOMM70, TP73, TPM1, TTN, TWIST1, UQCC2, USP19, VEGFA, VGLL4, VPS54, VRK3, WNT3A, WT1, YAP1, YY1, ZBTB18, ZFPM1, ZFPM2, ZIC3

Exact source: GO:0060537
